Organism: Homo sapiens
Source: Harmonizome dataset HMDB Metabolites of Enzymes
Set type: metabolite
Association: protein-metabolite associations by manual literature curation
Measurement: association by literature curation

Genes (34):
APOA1, APOA4, APOA5, APOB, APOC3, APOE, CD36, CEL, CES1, CETP, CPT1A, CPT1B, CPT2, DGAT1, DGAT2, LIPA, LIPC, LIPE, LIPF, LIPG, LPL, MGLL, MOGAT1, MOGAT2, MOGAT3,
MTTP, P4HB, PLB1, PNLIP, PNLIPRP1, PNLIPRP2, PNPLA3, PNPLA4, SLC27A1

Set: TG(18:2(9Z,12Z)/14:0/20:3n6)
Link: http://www.hmdb.ca/metabolites/HMDB52399
